microRNA set: OR8G7P
Species: Homo sapiens
Database: miEAA, miRTarBase mature

microRNAs (1):
hsa-miR-335-5p
